Organism: Caenorhabditis elegans
Source: WormBase phenotype annotations

Genes whose perturbation gives this phenotype (2):
- cye-1 (G1/S-specific cyclin-E): (allele) WBPaper00004382
- rbd-1 (RRM domain-containing protein): (RNAi) WBPaper00005532

Phenotype: vulval development incomplete
The developmental progression of the egg-laying organ of female and hermaphrodite nematodes is halted prior to the formation of the mature structure.
Identifier: WBPhenotype:0001262
Parent terms: is a vulva development variant
